Organism: Nakaseomyces glabratus CBS 138
Source: Gene Ontology annotations
Aspect: biological process
Evidence codes: IEA electronic annotation

Genes annotated directly: acts upstream of or within, IEA (7):
- ACP1 (acyl carrier protein)
- CAGL0D00528g
- CAGL0E06138g
- CAGL0J02970g
- CAGL0J04664g
- CAGL0J10868g
- CAGL0L10780g

Further genes annotated to more specific terms (1):
CAGL0I10923g

GO term: fatty acid biosynthetic process
The chemical reactions and pathways resulting in the formation of a fatty acid, any of the aliphatic monocarboxylic acids that can be liberated by hydrolysis from naturally occurring fats and oils. Fatty acids are predominantly straight-chain acids of 4 to 24 carbon atoms, which may be saturated or unsaturated; branched fatty acids and hydroxy fatty acids also occur, and very long chain acids of over 30 carbons are found in waxes.
Identifier: GO:0006633
Synonyms: fatty acid anabolism; fatty acid biosynthesis; fatty acid formation; fatty acid synthesis
Parent terms: is a fatty acid metabolic process; is a lipid biosynthetic process; is a monocarboxylic acid biosynthetic process
Child terms with annotated genes: lipoate biosynthetic process (1); long-chain fatty acid biosynthetic process (1)
